Organism: Homo sapiens
Source: Orphanet rare diseases and associated genes

Associated genes (1):
- COL7A1 (collagen type VII alpha 1 chain): disease-causing germline mutation(s) (loss of function)

Disease: Self-improving dystrophic epidermolysis bullosa
A rare dystrophic epidermolysis bullosa (DEB) characterized by generalized blistering at birth that usually regresses within the first 6 to 24 months of life.
Identifier: ORPHA:79411
Parent terms: is a Dystrophic epidermolysis bullosa
